Organism: Gallus gallus
Source: Gene Ontology annotations
Aspect: biological process
Evidence codes: IEA electronic annotation; ISS sequence or structural similarity

Genes annotated directly (1):
- IL18 (interleukin 18): involved in, ISS

Genes annotated directly: involved in, IEA (9):
A0A8V0YHD2 FA2H GRHL3 HDAC3 KDF1 NFKBIZ SFN TMEM79 UGCG

GO term: establishment of skin barrier
Establishment of the epithelial barrier, the functional barrier in the skin that limits its permeability.
Identifier: GO:0061436
Parent terms: is a skin epidermis development
